# gga-miR-12255-5p

Organism: Gallus gallus
Source: miRDB v6.0
Method: targets predicted by MirTarget, scored from 50 to 100; a score above 80 is most likely real

Predicted targets, score 80 to 90 (1):
LOC423731

Transcript models since retired from RefSeq, score 80 or more (3):
XM_015288299 XM_015277069 XM_015277068
